Organism: Danio rerio
Source: Alliance of Genome Resources disease annotations
Evidence codes: IEA electronic annotation

Associated genes (1):
- dlx3b (distal-less homeobox 3b): implicated via orthology, IEA based on DLX3 (Hsa)

Disease: amelogenesis imperfecta type 4
An amelogenesis imperfecta which can has material basis in mutation in the DLX3 gene.
Identifier: DOID:0110053
Synonyms: AI4; AIHHT; Amelogenesis Imperfecta, Hypomaturation-Hypoplastic Type, with Taurodontism; amelogenesis imperfecta type IV; HYPOMATURATION-HYPOPLASTIC AMELOGENESIS IMPERFECTA WITH TAURODONTISM
Parent terms: is a autosomal dominant disease; is a amelogenesis imperfecta
